Organism: Homo sapiens
Source: Enrichr library Rare Diseases AutoRIF ARCHS4 Predictions
Set type: genes associated with a disease
Resource: https://amp.pharm.mssm.edu/geneshot/

Genes (200):
ABLIM2, ABRA, AC013461.1, ACTA1, ACTC1, ACTN2, ACTN3, ADSS1, AGL, ALPK3, AMPD1, ANKRD2, ANKRD23, APOBEC2, ART1, ASB10, ASB2, ASB5, ATP1A2, ATP2A1, ATP2A2, BIN1, BTBD1, C10orf71, CA3,
CACNA1S, CACNB1, CACNG1, CALML6, CAND2, CAP2, CASQ1, CASQ2, CAV3, CAVIN4, CFL2, CH17-472G23.4, CHAD, CHRND, CHRNG, CKM, CKMT2, CLCN1, CLTCL1, CMYA5, COQ8A, CORO6, COX6A2, CSRP3, DCAF6,
DES, DHRS7C, DMP1, DUSP13B, DUSP29, DVL1, ENO3, FBP2, FBXO40, FHL3, FITM1, FXYD1, FYCO1, GYS1, HHATL, HJV, HSPB2, HSPB2-C11orf52, HSPB3, HSPB6, HSPB8, IL17D, ITGA7, ITGB1BP2, JPH1,
JPH2, KCNJ12, KIF1C, KLHL31, KLHL38, KLHL40, KLHL41, LDB3, LMOD2, LRRC14B, LRRC20, LRRC39, MAP4, MAPK12, MB, MEF2C, MFN2, MPRIP, MRAS, MYADML2, MYBPC1, MYBPC2, MYF6, MYH1, MYH2,
MYH8, MYL1, MYL11, MYLK2, MYO18A, MYO18B, MYOG, MYOM1, MYOM2, MYOM3, MYOT, MYOZ1, MYOZ3, MYPN, NDRG2, NEB, NEURL4, NRAP, NT5C1A, OBSCN, OGDH, PACSIN3, PADI2, PCNT, PDE4DIP,
PDLIM3, PEBP4, PERM1, PFKFB1, PFKM, PGAM2, PGM1, PHKA1, PLPP7, PPDPFL, PPP1R3A, PPP1R3C, PRKACA, PRKAG3, PROB1, PYGM, RAPSN, RBM24, RP11-766F14.2, RPL3L, RPL7P3, RTN2, RYR1, SBF1, SCN1B,
SCN4A, SEMA6C, SETD7, SGCA, SGCG, SH3BGR, SHISA4, SLN, SMCO1, SMPX, SMTNL1, SMTNL2, SMYD1, SNTA1, SPEG, SRL, SRPK3, STAC3, STYXL2, SVIL, SYNM, SYNPO, SYNPO2L, SYPL2, TBX15,
TCAP, TMEM38A, TMEM52, TMOD4, TNNC1, TNNC2, TNNI1, TNNI2, TNNT1, TNNT3, TPM2, TRDN, TRIM54, TTN, TXLNB, UBR3, UCP3, UNC45B, USP13, VGLL2, XIRP2, YBX3, YIPF7, ZBTB47, ZNF106

Set: Myostatin-related muscle hypertrophy
